Cell type: Endothelial cell, Periodontium
Species: Homo sapiens
Database: CellMarker 2.0
Cell Ontology: CL:0000115
Papers: Single-cell RNA landscape of the osteoimmunology microenvironment in periodontitis. Theranostics 2022 (PMID 35154475)
Tissue: Periodontium
Condition: normal

Marker genes (1):
- PECAM1 (platelet and endothelial cell adhesion molecule 1): experiment (PMID 35154475)
